microRNA set: Ppfia1
Species: Mus musculus
Database: miEAA, NPInter mature

microRNAs (35):
mmu-miR-331-3p, mmu-miR-467b-3p, mmu-miR-202-3p, mmu-miR-101b-3p, mmu-miR-181a-5p, mmu-miR-181d-5p, mmu-miR-802-5p, mmu-miR-764-3p, mmu-miR-101a-3p, mmu-miR-153-3p, mmu-miR-24-1-5p, mmu-miR-129-2-3p, mmu-miR-743a-3p, mmu-miR-467f, mmu-miR-302b-3p, mmu-miR-137-3p, mmu-miR-568, mmu-miR-302c-3p, mmu-miR-743b-3p, mmu-miR-144-3p, mmu-miR-466f-3p, mmu-miR-467e-3p, mmu-miR-669k-3p, mmu-miR-669m-3p, mmu-miR-742-3p,
mmu-miR-669h-3p, mmu-miR-467d-3p, mmu-miR-139-3p, mmu-miR-181b-5p, mmu-miR-322-3p, mmu-miR-1949, mmu-miR-467a-3p, mmu-miR-181c-5p, mmu-miR-499-5p, mmu-miR-448-3p
